GO term: mitophagy
Species: Arabidopsis thaliana
Database: Gene Ontology annotations
Description: The selective autophagy process in which a mitochondrion is degraded by macroautophagy.
Identifier: GO:0000423
Synonyms: macromitophagy
Parent terms: is a autophagy of mitochondrion; is a macroautophagy
Aspect: biological process
Evidence codes: IBA biological aspect of ancestor; IGI genetic interaction

Genes annotated directly (2):
- AT1G05270 (TraB family protein): involved in, IGI with AT2G32340 PMID:36163196
- AT2G32340 (TraB family protein): involved in, IGI with AT1G05270 PMID:36163196

Genes annotated directly: involved in, IBA (19):
APG5 APG9 ATG8G AT3G59950 APG8A APG7 AT2G44140 ATG6 ATG8D AT1G04140 AT5G43930 ATG8F ATG8C ATG13 APG8H ATG8H ATG8E ATG8B AT3G18770
